# Acute myeloblastic leukemia type 3

Organism: Homo sapiens
Source: Enrichr library Rare Diseases GeneRIF Gene Lists
Set type: genes associated with a disease
Resource: https://www.ncbi.nlm.nih.gov/gene/about-generif

Genes (328):
ABCB1, ABCC1, ABCC11, ABL1, AFF1, AKT1, ALOX5, ANXA2, APOBEC3A, APP, ASXL1, ASXL2, ATM, BAALC, BCL11A, BCL2, BCL2L10, BCR, BDH2, BEX2, BIRC5, BLNK, BLTP2, BMI1, BRD4,
CADM1, CALR, CAMK2G, CAMLG, CASP3, CASP6, CAV1, CBFA2T3, CBFB, CBL, CBLB, CCNA1, CCNT2, CD200, CD276, CD300LF, CD33, CD34, CD4, CD7, CD96, CD99, CDC25A, CDKN1A, CDKN1B,
CDX2, CEBPA, CEBPE, CLC, CLEC12A, CLEC7A, CSF1R, CSF2, CSF3R, CTNNB1, CTSD, CXCR4, CXXC5, CYBA, CYP1A1, CYP2B6, CYP2D6, CYP3A4, CYP3A5, DAPK1, DCK, DDR1, DDX18, DDX41, DEK,
DLX1, DLX2, DNMT3A, DOCK2, DOT1L, DUSP6, E2F1, EBI3, EP300, EPAS1, EPB41, ERG, ETV6, EZH2, EZR, F13A1, FCAR, FGF2, FGFR1, FGFR3, FKBP10, FLT3, FLT3LG, FOLR2, FOXA2,
FOXM1, FOXO3, FYN, G0S2, G6PC3, GAB1, GAB2, GATA1, GATA2, GATA3, GNA15, GNAS, GRAP2, GRN, GSK3B, GSTM1, GSTO2, GSTP1, GSTT1, H19, HAVCR2, HCLS1, HDAC4, HES1, HIF1A,
HK3, HLA-A, HLA-B, HLA-C, HLA-DPB1, HLA-G, HOXA10, HOXA4, HOXA9, HOXB2, HOXB3, HOXD13, HRAS, ID2, ID4, IDH1, IDH2, IFIT3, IGF1, IGF1R, IKZF1, IL10, IL18, IL27RA, IL2RA,
IL2RG, IL3RA, INPP4B, IRF2, IRF8, IRF9, ITGA4, ITGAM, ITGB1, JAK2, JAK3, JARID2, KAT5, KAT6A, KCNH2, KIT, KLF5, KMT2A, KRAS, KSR1, KSR2, LCN2, LEF1, LGALS1, LGALS12,
LGALS2, LIPG, LRSAM1, LTB4R, LYN, MAP3K8, MBTD1, MCL1, MDM2, MDM4, MECOM, MEIS1, MIR10A, MIR155, MIR17, MIR192, MIR199B, MIR19A, MIR221, MIR222, MIR34A, MIRLET7A3, MLF1, MLLT10, MME,
MMP2, MMP9, MN1, MORC3, MPL, MPO, MTHFR, MTOR, MTSS1, MUC1, MYBL2, MYC, MYD88, MYH11, NCAM1, NCOA3, NCOR2, NF1, NFATC1, NFE2L2, NFKB1, NOS3, NOX4, NPM1, NQO1,
NRAS, NRBP1, NRP1, NRP2, NSD1, NUP214, NUP98, PADI4, PAK1, PDCD1, PHF23, PIK3CA, PIK3R1, PIM1, PLAGL2, PLAUR, PLCB1, PLCB2, PML, PODXL, PRAME, PRKAR1A, PRKAR2A, PTEN, PTGIR,
PTK2B, PTP4A3, PTPMT1, PTPN1, PTPN11, PTPN6, PTPRD, PTPRJ, RAD51, RARA, RARB, RASA1, RGS2, RIPK3, RPS6KA2, RUNX1, RUNX1T1, RXRA, S100A10, SEPTIN6, SEPTIN9, SET, SFRP1, SFRP2, SH2B3,
SIRT6, SKI, SLA, SLC2A1, SMC3, SPARC, SPRED1, SRSF2, STAG1, STAG2, STAP2, STAT1, STAT2, STAT3, STAT5A, STAT5B, SUZ12, SYK, TERT, TET2, TGFB1, TGFB2, TICAM1, TIMP3, TLR2,
TLR7, TLR8, TLR9, TOP1, TOP2A, TOP2B, TP53, TP73, TRADD, TRAF2, TREM1, U2AF1, UBE2L6, UBE3A, VEGFC, WT1, XIAP, XPO1, XRCC3, YWHAH, YWHAQ, ZBTB16, ZC3H15, ZMYM2, ZMYND11,
ZNF384, ZNF451, ZRSR2
